GO term: negative regulation of phosphatidylinositol 3-kinase/protein kinase B signal transduction
Species: Homo sapiens
Database: Gene Ontology annotations
Description: Any process that stops, prevents, or reduces the frequency, rate or extent of phosphatidylinositol 3-kinase/protein kinase B signal transduction.
Identifier: GO:0051898
Synonyms: negative regulation of phosphatidylinositol 3-kinase signaling/protein kinase B signal transduction; negative regulation of PI3K-PKB/Akt pathway; negative regulation of PI3K/Akt signal transduction; negative regulation of PI3K/PKB signal transduction
Parent terms: is a regulation of phosphatidylinositol 3-kinase/protein kinase B signal transduction; is a negative regulation of intracellular signal transduction
Regulates: negatively regulates phosphatidylinositol 3-kinase/protein kinase B signal transduction
Aspect: biological process
Evidence codes: IBA biological aspect of ancestor; IDA direct assay; IEA electronic annotation; IGI genetic interaction; IMP mutant phenotype; ISS sequence or structural similarity; NAS non-traceable author statement; TAS traceable author statement

Genes annotated directly (53):
- AIM2 (absent in melanoma 2): involved in, ISS; IEA
- ARRB2 (arrestin beta 2): involved in, NAS (part of beta-arrestin-dependent dopamine receptor signaling pathway) PMID:21711983
- BANK1 (B cell scaffold protein with ankyrin repeats 1): involved in, IBA
- DAB2IP (DAB2 interacting protein): involved in, IDA PMID:19903888
- DAG1 (dystroglycan 1): involved in, IMP PMID:19587235
- DDIT3 (DNA damage inducible transcript 3): involved in, IMP (part of response to endoplasmic reticulum stress) PMID:22761832
- DRD2 (dopamine receptor D2): involved in, NAS (part of beta-arrestin-dependent dopamine receptor signaling pathway) PMID:21711983; ISS
- FKBP5 (FKBP prolyl isomerase 5): involved in, IDA PMID:28363942
- GPER1 (G protein-coupled estrogen receptor 1): involved in, IMP PMID:23840305
- HLA-G (major histocompatibility complex, class I, G): involved in, IDA PMID:24453251
- HYAL2 (hyaluronidase 2): involved in, IDA (occurs in bronchial epithelial cell) PMID:12676986
- INPP5K (inositol polyphosphate-5-phosphatase K): involved in, IDA PMID:12556481; IBA; IEA
- MAGI2 (membrane associated guanylate kinase, WW and PDZ domain containing 2): involved in, IDA PMID:10760291
- MIR145 (microRNA 145): involved in, ISS (part of negative regulation of cardiac muscle hypertrophy)
- MIR146A (microRNA 146a): acts upstream of, IGI with APP, LRP2 (occurs in neuron) PMID:27241555
- MIR206 (microRNA 206): involved in, IMP (occurs in adult endothelial progenitor cell) PMID:26175229
- MIR20A (microRNA 20a): acts upstream of, IDA (occurs in CD4-positive helper T cell) PMID:28972028
- MIR29A (microRNA 29a): involved in, IDA PMID:25428377
- MIR29B1 (microRNA 29b-1): involved in, IDA PMID:25428377
- MIR29C (microRNA 29c): involved in, IDA PMID:25428377
- MIR34A (microRNA 34a): involved in, ISS (part of cellular response to stress; occurs in heart)
- MIR34B (microRNA 34b): involved in, ISS (part of cellular response to stress; occurs in heart)
- MIR34C (microRNA 34c): involved in, ISS (part of cellular response to stress; occurs in heart)
- MIR375 (microRNA 375): involved in, ISS (occurs in mononuclear cell of bone marrow; part of cellular response to cytokine stimulus)
- MIR449A (microRNA 449a): acts upstream of, IDA PMID:25487955
- MIRLET7F1 (microRNA let-7f-1): involved in, IDA PMID:21962509
- MSTN (myostatin): involved in, IDA PMID:19357233
- MUL1 (mitochondrial E3 ubiquitin protein ligase 1): involved in, IDA PMID:22410793
- NHERF1 (NHERF family PDZ scaffold protein 1): involved in, IMP PMID:20736378; ISS; IEA
- NOP53 (NOP53 ribosome biogenesis factor): involved in, IMP PMID:16971513; IMP PMID:27729611
- OTUD3 (OTU deubiquitinase 3): acts upstream of or within, IDA PMID:26280536; IMP PMID:26280536
- PDCD6 (programmed cell death 6): involved in, IDA PMID:21893193
- PHLDA3 (pleckstrin homology like domain family A member 3): involved in, IDA PMID:19203586; IBA
- PHLPP1 (PH domain and leucine rich repeat protein phosphatase 1): involved in, IMP PMID:17386267
- PIK3CB (phosphatidylinositol-4,5-bisphosphate 3-kinase catalytic subunit beta): involved in, IGI with VEGFA (occurs in endothelial cell of umbilical vein) PMID:30496354; IGI with VEGFA (occurs in endothelial cell of coronary artery) PMID:30496354; IEA
- PIK3IP1 (phosphoinositide-3-kinase interacting protein 1): involved in, IDA PMID:17475214; IBA
- PIP5KL1 (phosphatidylinositol-4-phosphate 5-kinase like 1): involved in, IMP PMID:19680787
- PLEKHA1 (pleckstrin homology domain containing A1): involved in, IMP PMID:14516276; IBA
- PPARA (peroxisome proliferator activated receptor alpha): acts upstream of or within, IMP (occurs in hepatocyte) PMID:31574452
- PPP2CA (protein phosphatase 2 catalytic subunit alpha): acts upstream of or within, IMP PMID:21806946 | involved in, ISS; IEA
- PTEN (phosphatase and tensin homolog): acts upstream of or within, IMP PMID:26280536 | involved in, IMP PMID:10760291; NAS PMID:16762633; TAS PMID:18082964; IMP PMID:21573166; 5 more
- PTPRJ (protein tyrosine phosphatase receptor type J): involved in, IMP PMID:19922411
- RACK1 (receptor for activated C kinase 1): involved in, IMP (has input AKT1; has input FOXO3) PMID:19767770
- RUBCN (rubicon autophagy regulator): involved in, IDA PMID:21062745
- SFRP5 (secreted frizzled related protein 5): involved in, IMP PMID:19957335
- SH2B3 (SH2B adaptor protein 3): involved in, ISS; IEA
- SIRT1 (sirtuin 1): involved in, IMP PMID:21149730; IEA
- SIRT7 (sirtuin 7): involved in, IDA PMID:28147277
- STAMBP (STAM binding protein): involved in, IMP PMID:23542699
- THEM4 (thioesterase superfamily member 4): involved in, IMP PMID:19168129
- TREM2 (triggering receptor expressed on myeloid cells 2): involved in, IMP PMID:30683932; ISS (part of cellular response to lipopolysaccharide; occurs in microglial cell); IEA
- TWIST1 (twist family bHLH transcription factor 1): involved in, IMP PMID:17003487
- USP49 (ubiquitin specific peptidase 49): involved in, IDA PMID:28363942

Genes annotated directly: involved in, IEA (8):
CRYBA1, EPHA7, INPP5E, KLF4, LEMD2, MMP3, PTPN1, WDR91

Genes annotated directly: involved in, ISS (7):
- CIB1 (calcium and integrin binding 1)
- DRD3 (dopamine receptor D3)
- FLCN (folliculin)
- NLRC3 (NLR family CARD domain containing 3)
- PLK3 (polo like kinase 3)
- PPP2R1A (protein phosphatase 2 scaffold subunit Aalpha)
- TSC2 (TSC complex subunit 2)

Complexes and other annotated entities (1):
- hsa-miR-23b-3p: acts upstream of, IDA (has input AKT2; occurs in prostate gland) PMID:23074286
